pigment cell development
Drosophila melanogaster, Gene Ontology annotations

The process whose specific outcome is the progression of a pigment cell over time, from its formation to the mature structure. Cell development does not include the steps involved in committing a cell to a pigment cell fate.

Identifier: GO:0070285
Parent terms: is a cell development; part of pigment cell differentiation
Aspect: biological process
Evidence codes: IMP mutant phenotype

Genes annotated directly (1):
- eya (eyes absent): involved in, IMP PMID:25057928
